embryonic/larval oenocyte
Drosophila melanogaster, FlyBase phenotype annotations (phenotypic class, or the anatomical structure affected)

Embryonic/larval oenocytes are large, polyploid cells whose cytoplasm contains yellowish granules. They are arranged in clusters in abdominal segments 1-7, under the epidermis, to which they are attached by fine elastic cellular extensions. As the animal ages, the number of granules increases and the cells become highly enlarged relative to their neighbors. These cells have been shown to function in the breakdown of stored lipids and may also control feeding behavior (Gutierrez et al., 2007). These cells degenerate during late pupal stages.

Identifier: FBbt:00001694
Synonyms: larval oenocyte
Parent terms: is a oenocyte; part of abdominal larval oenocyte group; part of late embryo

Genes whose perturbation gives this phenotype (18):
- how (held out wings): how<e44> PMID:17178401
- upd2 (unpaired 2): upd2<Δ3-62> (third instar larval stage) PMID:23021220
- aop (anterior open): aop<yan-1> (increased number) PMID:15572130
- abd-A (abdominal A): abd-A<M1> PMID:12050142
- boss (bride of sevenless): boss<1> PMID:18832180
- ato (atonal): ato<1> PMID:11171396; ato<1> PMID:11171397
- rho (rhomboid): rho<7M43> PMID:11171397; rho<PΔ5> PMID:11171397
- salm (spalt major): salm<3> PMID:11171397
- hth (homothorax): hth<Meis1-P2> (embryonic stage 15) PMID:28715417
- exd (extradenticle): exd<B108> PMID:12050142
- spi (spitz): spi<1> PMID:11171396; spi<1> PMID:11171397
- ACC (Acetyl-CoA carboxylase): Acc<B131> (second instar larval stage) PMID:22956916
- Cyp4g1 (Cytochrome P450 4g1): Cyp4g1<Δ4> (larval stage) PMID:27500738
- svp (seven up): svp<don1>
- pnt (pointed): pnt<Δ88> (embryonic stage 15) PMID:28715417; pnt<05484Δ33> (embryonic stage 15) PMID:28715417; pnt<MI03880> (embryonic stage 15) PMID:28715417; 1 more
- CycG (Cyclin G): CycG<HR7> PMID:26980713; CycG<eoC> (larval stage) PMID:26274446; CycG<HR7> (larval stage) PMID:26274446
- aos (argos): aos<Δ7> (increased number) PMID:11171397; aos<Δ7> (increased number) PMID:15572130
- Gp93 (Glycoprotein 93): Gp93<unspecified> PMID:20044986
